GDP-L-fucose biosynthetic process
Xenopus laevis, Gene Ontology annotations

The chemical reactions and pathways resulting in the formation of GDP-L-fucose, a substance composed of L-fucose in glycosidic linkage with guanosine diphosphate.

Identifier: GO:0042350
Synonyms: GDP-L-fucose anabolism; GDP-L-fucose biosynthesis; GDP-L-fucose formation; GDP-L-fucose synthesis
Parent terms: is a nucleotide-sugar biosynthetic process; is a GDP-L-fucose metabolic process
Child terms with annotated genes: 'de novo' GDP-L-fucose biosynthetic process (2); GDP-L-fucose salvage (1)
Aspect: biological process
Evidence codes: IEA electronic annotation

Genes annotated directly (1):
- fpgtl.L (fucose-1-phosphate guanylyltransferase like L homeolog): acts upstream of or within, IEA

Further genes annotated to more specific terms (3):
- fcsk.L (fucose kinase L homeolog)
- gmds.S (GDP-mannose 4,6-dehydratase S homeolog)
- gmds.L (GDP-mannose 4,6-dehydratase L homeolog)
